# 2',3'-cyclic-nucleotide 3'-phosphodiesterase activity

Organism: Macaca mulatta
Source: Gene Ontology annotations
Aspect: molecular function
Evidence codes: IBA biological aspect of ancestor; IEA electronic annotation

Catalysis of the reaction: nucleoside 2',3'-cyclic phosphate + H2O = nucleoside 2'-phosphate.

Genes annotated directly (1):
- CNP (2',3'-cyclic nucleotide 3' phosphodiesterase): enables, IEA; IBA

Identifier: GO:0004113
Synonyms: 2',3'-cyclic nucleotide 3'-phosphodiesterase activity
Parent terms: is a cyclic-nucleotide phosphodiesterase activity
